Organism: Homo sapiens
Source: Harmonizome dataset HPO Gene-Disease Associations
Set type: phenotype
Association: gene-phenotype associations by mapping disease genes to disease phenotypes
Measurement: association by data aggregation

Genes (10):
RAG2, ZAP70, RFX5, BTK, RFXAP, CIITA, RAG1, RFXANK, JAK3, DCLRE1C

Gene set: panhypogammaglobulinemia
Link: http://compbio.charite.de/hpoweb/showterm?id=HP:0003139
